# Vitamin K Deficiency

Organism: Homo sapiens
Source: DisGeNET, all sources
Class: Disease or Syndrome

Score below 0.1, mostly text-mined (19):
- MGP (matrix Gla protein)
- VKORC1 (vitamin K epoxide reductase complex subunit 1)
- F2 (coagulation factor II, thrombin)
- F8 (coagulation factor VIII)
- F11 (coagulation factor XI)
- AFP (alpha fetoprotein)
- ARSL (arylsulfatase L)
- BGLAP (bone gamma-carboxyglutamate protein)
- CFTR (CF transmembrane conductance regulator)
- COX8A (cytochrome c oxidase subunit 8A)
- CYP2C9 (cytochrome P450 family 2 subfamily C member 9)
- F7 (coagulation factor VII)
- F10 (coagulation factor X)
- GGCX (gamma-glutamyl carboxylase)
- GLA (galactosidase alpha)
- LMAN1 (lectin, mannose binding 1)
- PC (pyruvate carboxylase)
- LHPP (phospholysine phosphohistidine inorganic pyrophosphate phosphatase)
- MCFD2 (multiple coagulation factor deficiency 2, ER cargo receptor complex subunit)

UMLS: C0042880
